Organism: Xenopus tropicalis
Source: Gene Ontology annotations
Aspect: biological process
Evidence codes: IBA biological aspect of ancestor; IEA electronic annotation

Genes annotated directly (5):
- cad (carbamoyl-phosphate synthetase 2, aspartate transcarbamylase, and dihydroorotase): acts upstream of or within, IEA | involved in, IBA
- cps1 (carbamoyl-phosphate synthase 1): acts upstream of or within, IEA | involved in, IBA
- gls (glutaminase): acts upstream of or within, IEA
- gls2 (glutaminase 2): acts upstream of or within, IEA
- nit2 (nitrilase family member 2): involved in, IBA

Further genes annotated to more specific terms (3):
glull glull.1 LOC100498257

GO term: L-glutamine metabolic process
The chemical reactions and pathways involving glutamine, 2-amino-4-carbamoylbutanoic acid.
Identifier: GO:0006541
Synonyms: glutamine metabolism
Parent terms: is a proteinogenic amino acid metabolic process
Child terms with annotated genes: L-glutamine catabolic process (2); L-glutamine biosynthetic process (3)
